# type B pancreatic cell proliferation (GO:0044342)

Organism: Homo sapiens
Source: miEAA, GO Annotations indirect mature

microRNAs (20):
- hsa-miR-644a
- hsa-miR-4785
- hsa-miR-4474-3p
- hsa-miR-34a-5p
- hsa-miR-4747-5p
- hsa-miR-330-5p
- hsa-miR-93-5p
- hsa-miR-9500
- hsa-miR-26b-5p
- hsa-miR-335-5p
- hsa-miR-196a-5p
- hsa-miR-130b-3p
- hsa-miR-340-5p
- hsa-miR-19b-3p
- hsa-miR-8081
- hsa-miR-937-5p
- hsa-miR-627-5p
- hsa-miR-5196-5p
- hsa-miR-493-3p
- hsa-miR-328-3p
